Organism: Homo sapiens
Source: GeneSigDB
Tissue: Lung not cancer
Study organism: Human
Platform: Affymetrix human genome U133 (HG-U133A and HG-133B)
Source paper: PMID 17115125, SuppTable31

Genes (22):
ADH7, AKR1B10, AKR1C3, ALDH3A1, ANGPT1, CBR1, CX3CL1, CXCL3, CXCL8, CYP1A1, CYP1B1, CYP4F11, FGFR2, GADD45B, GPX2, HGD, IDS, IFNAR2, NQO1, PIR, SERPINB4, UCHL1

Signature: Lung_not_cancer_Harvey06_24genes
SuppTable 3: Examples of genes differentially expressed in the small airway epithelium in smokers vs non-smokers from group A in functional categories that are relevant for the pathogenesis of COPD
